Gene list: mitochondrial gene expression (GO:0140053)
Species: Drosophila melanogaster
Database: FlyEnrichr library GO Biological Process 2018
Set type: genes annotated to a Gene Ontology biological process

Genes (93):
mRpS21 mRpS33 mRpL39 mRpL16 mRpS25 mRpL17 mRRF1 ArgRS-m mRpL43 mRpS7 mRpL34 mRpS24 PNPase mRpL52 mRpS11 mRpL27 CG4679 mRpL48 CG15390 mRpS28 mRpS16 mRpL11 mTerf3 mRpL55 IleRS-m
mRpL50 mRpL33 mRpL49 mRpL21 mRpS10 mRpS17 mRpL4 mRpL15 mRpL1 mRRF2 mRpS22 mRpL23 mRpS23 mRpL40 mRpL10 mRpS26 mRpL2 mRpL42 mRpS35 LeuRS-m mRpL41 mRpL18 mRpL3 mRpL36 mRpS6
mRpL12 mRpL13 mRpL9 mTerf5 mRpL22 mRpL47 bonsai mtTFB2 mRpS18A mRpL14 mRpL38 mRpS31 mRpL53 mRpS30 mtTFB1 mRpS29 mRpL35 mRpL45 mRpL20 mRpL51 mRpS34 mRpL30 mRpS9 mRpS14 mRpL32
mRpL44 mRpL46 mRpS18B mRpL19 mRpS2 mRpL54 Rim2 mRpL24 Suv3 mRpS5 HisRS mRpS18C mIF2 PolrMT tko mRpL28 GatB mRpL37
